Organism: Homo sapiens
Source: Orphanet rare diseases and associated genes

Associated genes (1):
- SCA20: disease-causing germline mutation(s)

Disease: Spinocerebellar ataxia type 20
Spinocerebellar ataxia type 20 (SCA20) is a very rare subtype of type I autosomal dominant cerebellar ataxia (ADCA type I). It is characterized by cerebellar dysarthria as the initial typical manifestation.
Identifier: ORPHA:101110
Parent terms: is a Autosomal dominant cerebellar ataxia type I
